# combined oxidative phosphorylation deficiency 21

Organism: Rattus norvegicus
Source: Rat Genome Database disease ontology annotations
Evidence codes: ISO sequence orthology

A combined oxidative phosphorylation deficiency characterized either by onset within the first months of life of severe hypotonia, failure to thrive, epilepsy, and early death or by onset after 6 months of life with a milder course and longer survival that has material basis in homozygous or compound heterozygous mutation in the TARS2 gene on chromosome 1q21.2.

Genes annotated directly (1):
- Tars2 (threonyl-tRNA synthetase 2, mitochondrial): ISO from OMIM; ISO from ClinVar PMID:17576681

Identifier: DOID:0111465
Synonyms: COMBINED OXIDATIVE PHOSPHORYLATION DEFECT TYPE 21; COXPD21
Parent terms: is a autosomal recessive disease; is a combined oxidative phosphorylation deficiency
